mitochondrial alanyl-tRNA aminoacylation
Homo sapiens, Gene Ontology annotations

The process of coupling alanine to alanyl-tRNA in a mitochondrion, catalyzed by alanyl-tRNA synthetase. In tRNA aminoacylation, the amino acid is first activated by linkage to AMP and then transferred to either the 2'- or the 3'-hydroxyl group of the 3'-adenosine residue of the tRNA.

Identifier: GO:0070143
Parent terms: is a alanyl-tRNA aminoacylation; is a tRNA aminoacylation for mitochondrial protein translation
Aspect: biological process
Evidence codes: IBA biological aspect of ancestor; IMP mutant phenotype

Genes annotated directly (1):
- AARS2 (alanyl-tRNA synthetase 2, mitochondrial): involved in, IMP PMID:21549344; IBA
